Organism: Caenorhabditis elegans
Source: WormBase development annotations

Genes expressed at this stage: WBPaper00040986 (56):
- alr-1 (Homeobox ARX homolog alr-1)
- ama-1 (DNA-directed RNA polymerase II subunit RPB1)
- attf-4 (AT hook-containing protein attf-4)
- C25D7.10 (TPT domain-containing protein)
- C50F7.5 (Basic proline-rich protein)
- cdc-5L (Cell division cycle 5-like protein)
- ceh-16 (Homeobox protein engrailed-like ceh-16)
- ceh-21 (Homeobox protein ceh-21)
- ceh-41 (Homeobox domain-containing protein)
- ceh-43 (Homeobox domain-containing protein;Homeobox protein ceh-43)
- ceh-6 (Homeobox protein ceh-6)
- cep-1 (Transcription factor cep-1)
- cnd-1 (Neurogenic differentiation factor 1)
- dhhc-10 (Palmitoyltransferase)
- die-1 (C2H2-type domain-containing protein)
- dsl-1 (Delta-like protein dsl-1)
- egl-27 (Egg-laying defective protein 27;GATA-type domain-containing protein)
- egl-5 (Homeobox protein egl-5)
- elt-1 (GATA-type domain-containing protein;Transcription factor elt-1)
- elt-6 (Transcription factor elt-6)
- eor-1 (C2H2-type domain-containing protein;Zinc finger protein)
- F21D5.9 (C2H2-type domain-containing protein)
- fkh-4 (Forkhead box protein fkh-4)
- gadr-1 (pseudo)
- ges-1 (Gut esterase 1)
- glp-1 (glp-1/Notch intracellular domain)
- lin-26 (Transcription factor lin-26)
- lin-39 (Homeobox protein lin-39)
- lsy-27 (Zinc finger protein lsy-27)
- mab-5 (Homeobox protein mab-5)
- madf-10 (MADF domain-containing protein)
- mnm-2 (Zinc finger protein mnm-2)
- moe-3 (CCCH-type zinc finger protein moe-3)
- myrf-2 (Myelin regulatory factor homolog 2, N-terminal)
- nfyb-1 (Nuclear transcription factor Y subunit nfyb-1)
- nhr-171 (Nuclear receptor domain-containing protein)
- nhr-23 (Nuclear hormone receptor family member nhr-23)
- nhr-25 (Nuclear hormone receptor family member nhr-25)
- nhr-49 (NR LBD domain-containing protein;Nuclear hormone receptor family member nhr-49)
- nhr-68 (NR LBD domain-containing protein;Nuclear hormone receptor family member nhr-68)
- nhr-69 (Nuclear hormone receptor family member nhr-69)
- pal-1 (Homeobox protein pal-1)
- pgp-3 (Multidrug resistance protein pgp-3)
- pha-4 (Defective pharyngeal development protein 4)
- R144.3 (C2H2-type domain-containing protein)
- rad-54.L2 (Helicase ARIP4;Helicase ATP-binding domain-containing protein)
- rbm-26 (C3H1-type domain-containing protein;RRM domain-containing protein)
- saeg-2 (Suppressor of activated egl-4 protein 2)
- sdz-28 (BTB domain-containing protein)
- sup-37 (C2H2-type domain-containing protein)
- swsn-7 (ARID domain-containing protein;SWI/SNF chromatin remodeling complex subunit swsn-7)
- tbx-8 (T-box transcription factor tbx-8)
- tps-2 (Alpha,alpha-trehalose-phosphate synthase;Trehalose-6-phosphate phosphatase C-terminal domain-containing protein)
- ttx-3 (LIM/homeobox protein ttx-3)
- unc-130 (Forkhead box protein unc-130)
- zip-8 (bZIP transcription factor 8)

Life stage: 422 min post first-cleavage Ce
The time period encompassing the 422nd minute post first cleavage at 20 Centigrade with respect to Sulston's lineage tree.
Identifier: WBls:0000533
Parent terms: is a occurrent; is a C. elegans life stage occurring during 1.5-fold embryo; part of 1.5-fold embryo Ce
